microRNA set: high voltage-gated calcium channel activity
Species: Homo sapiens
Database: miEAA, miRPathDB GO Molecular function mature

microRNAs (4):
hsa-miR-208a-3p, hsa-miR-208b-3p, hsa-miR-6857-5p, hsa-miR-196b-5p
